Organism: Homo sapiens
Source: Gene Ontology annotations
Aspect: biological process
Evidence codes: HDA high-throughput direct assay; IBA biological aspect of ancestor; IDA direct assay; IEA electronic annotation; IMP mutant phenotype; ISS sequence or structural similarity; NAS non-traceable author statement; TAS traceable author statement

Genes annotated directly (91):
- MRPL38: involved in, NAS PMID:27023846
- MRPS9: involved in, NAS PMID:27023846
- MRPS30: involved in, NAS PMID:27023846
- TSFM: involved in, IEA
- MRPL27: involved in, NAS PMID:27023846
- MRPL23: involved in, NAS PMID:27023846; IBA
- MRPS31: involved in, NAS PMID:27023846
- GATC (glutamyl-tRNA amidotransferase subunit C): involved in, IMP PMID:19805282; IBA; IEA
- FASTKD2: involved in, IDA PMID:26370583
- GFM2: involved in, IDA PMID:19716793; IBA; IEA
- MRPL34: involved in, NAS PMID:27023846
- GADD45GIP1 (GADD45G interacting protein 1): involved in, IMP PMID:22453275; NAS PMID:27023846
- MRPS28: involved in, NAS PMID:27023846; IMP PMID:30566640; IBA
- MRPS18C: involved in, NAS PMID:27023846
- MRPL48: involved in, NAS PMID:27023846; IMP PMID:35884802; IBA
- MRPL41: involved in, NAS PMID:27023846
- MRPL1: involved in, NAS PMID:27023846
- MRPL35: involved in, NAS PMID:27023846
- MRPS18B: involved in, NAS PMID:27023846; IEA; ISS PMID:11402041
- MRPL17: involved in, NAS PMID:27023846; IBA
- MRPS23: involved in, NAS PMID:27023846
- MRPS2: involved in, NAS PMID:27023846; ISS PMID:11402041
- MRPL52: involved in, NAS PMID:27023846; IEA
- QRSL1 (glutaminyl-tRNA amidotransferase subunit QRSL1): involved in, IMP PMID:19805282; IBA; IEA
- MTG2: involved in, IMP PMID:32652011; IMP PMID:33283228
- MRPL18: involved in, NAS PMID:27023846
- MRPS24: involved in, NAS PMID:27023846; ISS
- MRPL11: involved in, NAS PMID:27023846
- MRPS35: involved in, NAS PMID:27023846; IEA
- AURKAIP1 (aurora kinase A interacting protein 1): involved in, NAS PMID:27023846
- MRPL32: involved in, NAS PMID:27023846; IBA
- MRPL54: involved in, NAS PMID:27023846
- MRPS33: involved in, NAS PMID:27023846
- MRPL40: involved in, NAS PMID:27023846
- TUFM: involved in, ISS
- MRPL10: involved in, NAS PMID:27023846
- MRPS21: involved in, NAS PMID:27023846; ISS PMID:11402041
- CHCHD1 (coiled-coil-helix-coiled-coil-helix domain containing 1): involved in, NAS PMID:27023846; IEA
- MRPL12: involved in, NAS PMID:27023846
- MRPS14: involved in, NAS PMID:27023846; IMP PMID:30358850; IBA
- MRPS15: involved in, NAS PMID:27023846; ISS PMID:11402041
- GATB (glutamyl-tRNA amidotransferase subunit B): involved in, IMP PMID:19805282; IBA; IEA
- MRPS34: involved in, NAS PMID:27023846; IMP PMID:28777931; ISS; IBA; 1 more
- MRPS25: involved in, NAS PMID:27023846; IBA
- MRPL37: involved in, NAS PMID:27023846
- MRPL13: involved in, NAS PMID:27023846
- MRPS11: involved in, NAS PMID:27023846; ISS PMID:11402041
- MRPS22: involved in, NAS PMID:27023846
- MRPL58: involved in, NAS PMID:27023846
- MRPL20: involved in, NAS PMID:27023846
- MRPL30: involved in, NAS PMID:27023846
- MRPL45: involved in, NAS PMID:27023846; IDA PMID:33602856
- OXA1L: involved in, TAS
- MRPL39: involved in, NAS PMID:27023846
- MRPS12: involved in, NAS PMID:27023846; ISS PMID:11402041
- DAP3 (death associated protein 3): involved in, NAS PMID:27023846; IMP PMID:39701103
- MRPL3: involved in, NAS PMID:27023846
- MRPL51: involved in, NAS PMID:27023846; ISS PMID:11402041
- MRPL21: involved in, NAS PMID:27023846; IBA
- MRPL36: involved in, NAS PMID:27023846
- MRPL43: involved in, NAS PMID:27023846; IEA; IBA
- MRPS5: involved in, NAS PMID:27023846
- MRPL15: involved in, NAS PMID:27023846
- MRPS27: involved in, IMP PMID:22841715; NAS PMID:27023846
- PTCD3 (pentatricopeptide repeat domain 3): involved in, IMP PMID:19427859; NAS PMID:27023846; IEA; IBA
- MRPL47: involved in, NAS PMID:27023846; IBA
- MRPL22: involved in, NAS PMID:27023846
- MRPL28: involved in, NAS PMID:27023846
- MRPL57: involved in, NAS PMID:27023846; ISS PMID:11402041
- MRPS18A: involved in, NAS PMID:27023846; ISS PMID:11402041
- MRPL4: involved in, NAS PMID:27023846
- MRPL33: involved in, NAS PMID:27023846
- MRPL2: involved in, NAS PMID:27023846; IBA
- MRPL49: involved in, NAS PMID:27023846
- MRPL16: involved in, NAS PMID:27023846; IBA
- MRPS17: involved in, HDA PMID:11402041; NAS PMID:27023846
- MRPS26: involved in, NAS PMID:27023846
- MRPL46: involved in, NAS PMID:27023846
- MRPL9: involved in, NAS PMID:27023846; IBA
- MRPL50: involved in, NAS PMID:27023846
- MRPS10: involved in, NAS PMID:27023846
- MRPS7: involved in, NAS PMID:27023846; ISS
- MRPL53: involved in, NAS PMID:27023846
- MRPL42: involved in, NAS PMID:27023846
- MRPL55: involved in, NAS PMID:27023846
- MRPL44: involved in, NAS PMID:27023846
- MRPL24: involved in, NAS PMID:27023846
- MRPL19: involved in, NAS PMID:27023846
- MRPL14: involved in, NAS PMID:27023846
- MRPS16: involved in, NAS PMID:27023846; ISS PMID:11402041
- MRPS6: involved in, NAS PMID:27023846; ISS PMID:11402041

Genes annotated directly: involved in, IBA (4):
- RARS2
- HARS2
- LARS2
- IARS2

Complexes and other annotated entities (2):
- 28S mitochondrial small ribosomal subunit: involved in, NAS PMID:27023846
- 39S mitochondrial large ribosomal subunit: involved in, NAS PMID:27023846

Further genes annotated to more specific terms (16):
- AARS2
- DARS2
- EARS2
- GARS1 (glycyl-tRNA synthetase 1)
- GFM1
- MRRF
- MTIF2
- MTIF3
- MTRES1
- MTRF1
- MTRF1L
- MTRFR
- SARS2
- TARS2
- WARS2
- YARS2 (tyrosyl-tRNA synthetase 2)

GO term: mitochondrial translation
The chemical reactions and pathways resulting in the formation of a protein in a mitochondrion. This is a ribosome-mediated process in which the information in messenger RNA (mRNA) is used to specify the sequence of amino acids in the protein; the mitochondrion has its own ribosomes and transfer RNAs, and uses a genetic code that differs from the nuclear code.
Identifier: GO:0032543
Synonyms: mitochondrial protein anabolism; mitochondrial protein biosynthesis; mitochondrial protein formation; mitochondrial protein synthesis; mitochondrial protein translation
Parent terms: is a translation; part of mitochondrial gene expression
Child terms with annotated genes: mitochondrial translational initiation (2); mitochondrial translational elongation (7); mitochondrial translational termination (6); tRNA aminoacylation for mitochondrial protein translation (8)
